Organism: Homo sapiens
Source: ChEA3 tissue library, adipose
Content: genes co-expressed with the factor in samples of this tissue

Co-expressed genes (300):
LCA5, RPL32P3, ORC2, PPP4R1L, ZNF662, POLG2, TLK1, CCDC14, MASP2, LMO3, ICA1L, SLC35A3, CEP162, CEP57, CEP135, PPIL4, RP11-313J2.1, FGF12, CCDC186, RUFY2, TRIM33, ZNF577, KDM7A, ZNF84, ZNF736,
PSIP1, ASB14, RIT1, HYCC2, POU2F1, RCOR3, RSKR, THUMPD1, ATAD5, RAB3C, PPWD1, SH3D19, DNM3, CDK19, SENP6, GNAQ, ZNF615, PCDHA10, YTHDC1, CCDC170, KRR1, SYNJ1, MYO6, CEP290, MALT1,
N4BP2L2, NCBP3, GATAD1, UACA, TBC1D15, RP11-147I3.1, SENP7, ZNF326, DSC2, KDM3A, PTBP2, RBBP6, METTL16, NKTR, CD2AP, UFL1, ELK4, ANGEL2, CNTNAP3, MAP3K2, ELF2, BICRAL, MINDY2, WDR44, OGA,
FMR1, CNOT6L, NSD3, SRGAP2B, SMAD4, PIAS1, EXOC6B, ZNF841, CTDSPL2, NPHP3, DGKE, NR2C2, LRCH1, APPL1, KLF3, BNIP2, TCF4, KLHL3, ZMAT1, AKAP11, ZNF441, PPM1K, ATG14, NR2C1, PAXBP1,
GXYLT1, ZDHHC21, MYSM1, PTGR3, PELI2, ZNF621, JADE1, BTNL8, ZNF224, CYBRD1, FNBP4, LUC7L2, MON2, IREB2, CADM2, KMT5B, USPL1, MAP2, ABCA5, ETNK1, TRAF5, SHE, SASH1, CEP126, SMC5,
HECW2, SPAG9, DPP8, ZNF33A, ARID4A, USP7, CARD8, POLI, MBNL2, SUCLG2P4, RP11-484L7.1, FHIP2A, TMEM106B, ZNF160, UNC5C, SLK, CNTNAP3B, CEP120, PPM1A, SRGAP2C, ARHGEF26, XRN1, SWT1, PCMTD1, ERBB4,
GK5, TUBE1, ENTPD1, TTC17, MFSD6, SRSF4, TACC1, RHOBTB1, KRIT1, ZNF791, NHLRC2, ZBTB44, EEA1, RAB30, ERCC5, CRIM1, ANAPC4, CSPP1, DSTNP1, LRRC8C, HDAC9, OFD1, GSTO2, CREBRF, RASA2,
AQR, ETV3, SPTLC2, STARD9, LSMEM1, CCDC68, ZNF514, SLTM, ITSN2, WAC, LAMA3, DENND11, GON4L, ADNP, AC074141.3, ARHGAP29, RBM26, DRC3, TEAD1, SLC30A4, ESYT2, UBN2, KLHL24, ANKRD12, PROSER1,
PATJ, TTC19, CSGALNACT1, DMTF1, CD160, LTB4R, RASAL2, BTBD8, TASOR, ZNF655, C1orf21, ZDHHC17, DDX17, RNF180, THOC1, DSG2, REV1, ABLIM1, PHIP, MED28, CCNT2, TRDMT1, LRRCC1, SLFN12, USP12,
DCUN1D4, GCC2, SERINC3, PJA2, ZNG1F, RNASEL, HAUS3, NUCLEOLINP1, PLSCR4, DYNLT2, ARHGAP19, ZNF273, GPRASP1, AKT3, FIGN, ARHGEF12, GPBP1L1, ARNT, CCDC149, RP11-488L18.4, PLXDC2, ZNF507, CTD-2521M24.13, AC005752.10, RP11-44F14.1,
THAP5, ADD2, AHCTF1, ALG10B, SKIL, RRN3P1, FCHO2, RNF19A, PLEKHA5, NRBF2P5, PLEKHH2, SH3TC2, MBTD1, CEP95, ZNF449, KCTD9P1, AGO4, LDAF1, TAS2R3, VSIG10, CTNND1, GP1BA, BRWD1, SCAF11, DR1,
TPH1, HECA, SLC18A1, ITGA1, PPP3R1, STX3, TAOK3, KCNC4, KTN1, AC138517.6, RP1-179N16.3, KLF8, ATXN7, TNRC6A, WSB1, FTOP1, AGBL3, KAT6A, ATRX, PNISR, RP11-820K3.2, ZMYM6, FOXJ3, PRP4K, MAP4K3

Transcription factor: SMAD9 (SMAD family member 9)
